Compound: PRISTIMERIN
Species: Homo sapiens
Database: Probes & Drugs

Targets (6):
- ABHD6 (abhydrolase domain containing 6, acylglycerol lipase): biochemical pActivity 5.89
- CASP1 (caspase 1): biochemical pActivity 7.25
- MGLL (monoglyceride lipase): inhibitor; biochemical pActivity 7.03
- NR4A1 (nuclear receptor subfamily 4 group A member 1): agonist; biochemical pActivity 6.02
- PTPN1 (protein tyrosine phosphatase non-receptor type 1): biochemical pActivity 5.0
- REP: biochemical pActivity 5.38
